Organism: Caenorhabditis elegans
Source: WormBase phenotype annotations

Genes whose perturbation gives this phenotype (6):
- crn-7 (Cell-death-related nuclease 7): (allele) WBPaper00029366
- dys-1 (Dystrophin;Dystrophin-1): (allele) WBPaper00061159
- exp-2 (BTB domain-containing protein): (allele) WBPaper00002305
- mps-4 (MinK-related peptide, potassium channel accessory subunit protein 4): (allele) WBPaper00029366
- sup-9 (Two pore potassium channel protein sup-9): (allele) WBPaper00002305
- svh-1 (Serine protease svh-1): (allele) WBPaper00046103

Further genes annotated to more specific terms (14):
- chn-1 (E3 ubiquitin-protein ligase CHIP)
- eat-17 (Rab GTPase-activating protein eat-17)
- eat-6 (Sodium/potassium-transporting ATPase subunit alpha)
- egl-19 (Voltage-dependent L-type calcium channel subunit alpha)
- emb-9 (Collagen alpha-1(IV) chain)
- fbxl-1 (F-box/LRR-repeat protein fbxl-1)
- inx-6 (Innexin-6)
- let-2 (Collagen alpha-2(IV) chain)
- pat-11
- phm-3
- pxl-1 (Paxillin homolog 1)
- T09B4.2 (Torsin-1B)
- unc-89 (Muscle M-line assembly protein unc-89)
- vav-1 (Protein vav;Protein vav-1)

Phenotype: pharyngeal contraction variant
Any variation in the muscle contractions that control feeding compared to control. Contractions are necessary for bacterial uptake from the surrounding environment.
Identifier: WBPhenotype:0000980
Parent terms: is a pharyngeal pumping variant
Child terms with annotated genes: terminal bulb contraction variant (2); pharyngeal muscle paralyzed (4); pharyngeal contraction defective (9); disorganized pharyngeal EPG (4)
